Set: MP_ABNORMAL_VASCULAR_PERMEABILITY
Species: Mus musculus
Database: MSigDB 2026.2.Mm, Mammalian Phenotype Ontology
Description: anomaly in the ability of the blood vessels to permit the passage of substances such as fluid, heat, or gases
Exact source: MP:0001619

Members (68):
Ace2 Acta2 Adm2 Adora2b Aggf1 Angptl4 Ankrd17 Aqp1 Arpin Axl Bmpr2 C1qtnf5 C3 C4b Cav1 Cbs Cdh5 Crhr2 Crim1 Cttn Cysltr1 Dpp4 Eogt Esam Esm1
F2r Gas6 Gpr17 Gsn Gulo Hmgxb4 Id1 Ins2 Kit Krt1 Lcn10 Lrp5 Ltc4s Med1 Mmp9 Mmrn2 Myof Ndp Ngf Nos3 Nr1h3 Nr4a1 Nt5e Pdgfrb Pecam1
Pgf Plac8 Plvap Pros1 Prss34 Prss57 Ptgdr Ptgs2 Rag1 Ramp2 Robo4 Serping1 Syde1 Tacr1 Timp1 Trpm4 Vldlr Zfp185
